Organism: Homo sapiens
Source: CellMarker 2.0
Tissue: Gastric epithelium
Condition: normal

Marker genes (1):
- ANPEP (alanyl aminopeptidase, membrane): reported as CD13; experiment (PMID 26514774)

Cell type: Zymogenic chief cell, Gastric epithelium
Cell Ontology: CL:0000155
Papers: Identification of alanyl aminopeptidase (CD13) as a surface marker for isolation of mature gastric zymogenic chief cells. American journal of physiology. Gastrointestinal and liver physiology 2015 (PMID 26514774)
